# macroorchidism

Organism: Homo sapiens
Source: Harmonizome dataset HPO Gene-Disease Associations
Set type: phenotype
Association: gene-phenotype associations by mapping disease genes to disease phenotypes
Measurement: association by data aggregation

The presence of abnormally large testes. (Human Phenotype Ontology, HP_0000053)

Genes (13):
AGA, AKT1, CLIC2, FMR1, GNAS, HUWE1, LHCGR, MECP2, MED12, NF1, PTEN, UPF3B, ZDHHC9

Link: http://compbio.charite.de/hpoweb/showterm?id=HP:0000053
